PMC7663714 F2
Homo sapiens, Enrichr library PFOCR Pathways 2023

Study: PMC7663714
Set type: genes read from a pathway figure of a published paper
Resource: https://pfocr.wikipathways.org/

Genes (9):
- FGF2 (fibroblast growth factor 2)
- FRS2 (fibroblast growth factor receptor substrate 2)
- HIF1A (hypoxia inducible factor 1 subunit alpha)
- JAK2 (Janus kinase 2)
- MAK (male germ cell associated kinase)
- MMP2 (matrix metallopeptidase 2)
- PDGFB (platelet derived growth factor subunit B)
- PIGF (phosphatidylinositol glycan anchor biosynthesis class F)
- STAT3 (signal transducer and activator of transcription 3)
